Gene set: HH
Species: Homo sapiens
Database: Harmonizome dataset CCLE Cell Line Gene Mutation Profiles
Set type: cell line
Association: gene-cell line associations by mutation of gene in cell line
Measurement: gene mutation by hybrid capture sequencing

Genes (90):
- HSPB8 (heat shock protein family B (small) member 8)
- CEP43 (centrosomal protein 43)
- BCR (BCR activator of RhoGEF and GTPase)
- MAPK14 (mitogen-activated protein kinase 14)
- TRIM33 (tripartite motif containing 33)
- NR1H2 (nuclear receptor subfamily 1 group H member 2)
- HIF1A (hypoxia inducible factor 1 subunit alpha)
- CTBP2 (C-terminal binding protein 2)
- NEK3 (NIMA related kinase 3)
- TLK1 (tousled like kinase 1)
- MAP3K1 (mitogen-activated protein kinase kinase kinase 1)
- UNC13C (unc-13 homolog C)
- FLI1 (Fli-1 proto-oncogene, ETS transcription factor)
- EXT1 (exostosin glycosyltransferase 1)
- MSH3 (mutS homolog 3)
- OLFM4 (olfactomedin 4)
- FOXP1 (forkhead box P1)
- EHBP1 (EH domain binding protein 1)
- CXCL12 (C-X-C motif chemokine ligand 12)
- EPHA5 (EPH receptor A5)
- CNTN6 (contactin 6)
- EPHA6 (EPH receptor A6)
- MAML3 (mastermind like transcriptional coactivator 3)
- NPM1 (nucleophosmin 1)
- N4BP2 (NEDD4 binding protein 2)
- CHD1 (chromodomain helicase DNA binding protein 1)
- PXDN (peroxidasin)
- HNF1A (HNF1 homeobox A)
- MAK (male germ cell associated kinase)
- IKBKB (inhibitor of nuclear factor kappa B kinase subunit beta)
- PRKDC (protein kinase, DNA-activated, catalytic subunit)
- KLK7 (kallikrein related peptidase 7)
- DST (dystonin)
- TCERG1L (transcription elongation regulator 1 like)
- AKAP9 (A-kinase anchoring protein 9)
- MAP2K5 (mitogen-activated protein kinase kinase 5)
- EIF2AK1 (eukaryotic translation initiation factor 2 alpha kinase 1)
- NCOA3 (nuclear receptor coactivator 3)
- PGR (progesterone receptor)
- ITIH6 (inter-alpha-trypsin inhibitor heavy chain family member 6)
- NCAM1 (neural cell adhesion molecule 1)
- MYH1 (myosin heavy chain 1)
- RIMS2 (regulating synaptic membrane exocytosis 2)
- ETV1 (ETS variant transcription factor 1)
- ADAM17 (ADAM metallopeptidase domain 17)
- PAX3 (paired box 3)
- AKAP12 (A-kinase anchoring protein 12)
- DACH1 (dachshund family transcription factor 1)
- FN1 (fibronectin 1)
- NFIA (nuclear factor I A)
- LRP2 (LDL receptor related protein 2)
- CNTN5 (contactin 5)
- EPHA3 (EPH receptor A3)
- CSPG4 (chondroitin sulfate proteoglycan 4)
- TP53 (tumor protein p53)
- STK25 (serine/threonine kinase 25)
- BIRC6 (baculoviral IAP repeat containing 6)
- CHL1 (cell adhesion molecule L1 like)
- ADAM28 (ADAM metallopeptidase domain 28)
- PRKAA2 (protein kinase AMP-activated catalytic subunit alpha 2)
- TTN (titin)
- CSMD3 (CUB and Sushi multiple domains 3)
- CLTCL1 (clathrin heavy chain like 1)
- MAGEB16 (MAGE family member B16)
- CREB3L2 (cAMP responsive element binding protein 3 like 2)
- TMEM123 (transmembrane protein 123)
- TP63 (tumor protein p63)
- VEGFC (vascular endothelial growth factor C)
- OR4E2 (olfactory receptor family 4 subfamily E member 2)
- MAP3K14 (mitogen-activated protein kinase kinase kinase 14)
- BTG1 (BTG anti-proliferation factor 1)
- NPR1 (natriuretic peptide receptor 1)
- MLLT3 (MLLT3 super elongation complex subunit)
- AAK1 (AP2 associated kinase 1)
- AURKC (aurora kinase C)
- TLR4 (toll like receptor 4)
- MAP4K4 (mitogen-activated protein kinase kinase kinase kinase 4)
- GUCY2C (guanylate cyclase 2C)
- TRIM36 (tripartite motif containing 36)
- CDK11B (cyclin dependent kinase 11B)
- STK31 (serine/threonine kinase 31)
- ILK (integrin linked kinase)
- ASPH (aspartate beta-hydroxylase)
- RPS6KL1 (ribosomal protein S6 kinase like 1)
- NUP214 (nucleoporin 214)
- CYP1B1 (cytochrome P450 family 1 subfamily B member 1)
- RPS6KA5 (ribosomal protein S6 kinase A5)
- CACNB2 (calcium voltage-gated channel auxiliary subunit beta 2)
- GRIA3 (glutamate ionotropic receptor AMPA type subunit 3)
- CTNNB1 (catenin beta 1)
